Organism: Homo sapiens
Source: MSigDB 2026.2.Hs, positional gene sets

Members (18):
- AGPAT4 (1-acylglycerol-3-phosphate O-acyltransferase 4)
- CAHM (colon adenocarcinoma hypermethylated)
- ENSG00000231863
- ENSG00000286498
- ENSG00000294900
- KRT8P44 (keratin 8 pseudogene 44)
- LNCR-SMAL (lncRNA senescence and mitophagy associated regulator of PRKN)
- LPA (lipoprotein(a))
- MAP3K4 (mitogen-activated protein kinase kinase kinase 4)
- MAP3K4-AS1 (MAP3K4 antisense RNA 1)
- PACRG (parkin coregulated)
- PACRG-AS1 (PACRG antisense RNA 1)
- PACRG-AS2 (PACRG antisense RNA 2)
- PACRG-AS3 (PACRG antisense RNA 3)
- PLG (plasminogen)
- PRKN (parkin RBR E3 ubiquitin protein ligase)
- QKI (QKI, KH domain containing RNA binding)
- RN7SL366P (RNA, 7SL, cytoplasmic 366, pseudogene)

Set: chr6q26
Ensembl 116 genes in cytogenetic band chr6q26
Exact source: Ensembl 116 human gene annotation on the GRCh38.p14 reference chromosomes only.
